# MP_ABNORMAL_FOREHEAD_SHAPE

Organism: Mus musculus
Source: MSigDB 2026.2.Mm, Mammalian Phenotype Ontology

any anomaly in the characteristic surface outline or contour of the forehead

Members (18):
Pole4 Cpap Rogdi Lrp2 Nedd4 Cycs Apaf1 Prickle1 Rb1 Lrrc56 Col2a1 Baz1b Kptn Tpo Lhx2 Col11a2 Cdk2ap1 Atr

Exact source: MP:0030045
